Organism: Homo sapiens
Source: DGIdb

Targets (4):
- CYP3A4 (cytochrome P450 family 3 subfamily A member 4): DTC
- FAAH (fatty acid amide hydrolase): DTC
- MAPK1 (mitogen-activated protein kinase 1): DTC
- NFE2L2 (NFE2 like bZIP transcription factor 2): DTC

Compound: PHENMEDIPHAM
